Organism: Schizosaccharomyces pombe
Source: PomBase single-locus phenotype annotations

Genes whose perturbation gives this phenotype (1):
- lac1 (sphingosine N-acyltransferase Lac1): lac1delta (deletion, Substance quantification) PMID:35008733

Phenotype: decreased cellular dihydroceramide level
A cell phenotype observed in the vegetative growth phase of the life cycle in which the amount of  dihydroceramide measured in the cell is lower than normal.
Identifier: FYPO:0007917
Synonyms: decreased cellular DH-cer level
Parent terms: is a decreased level of substance in cell during vegetative growth
